Organism: Schizosaccharomyces pombe
Source: PomBase single-locus phenotype annotations

Genes whose perturbation gives this phenotype (1):
- atg22 (vacuolar amino acid transmembrane transporter Atg22): atg22delta (deletion, Substance quantification) PMID:21307582

Phenotype: decreased vacuolar aspartate level
A cell phenotype observed in the vegetative growth phase of the life cycle in which the amount of L-aspartate measured in the vacuole is lower than normal.
Identifier: FYPO:0001607
Synonyms: decreased level of aspartate in vacuole; decreased vacuolar aspartate level during vegetative growth; decreased vacuolar L-aspartate level; reduced level of aspartate in vacuole; reduced vacuolar aspartate level
Parent terms: is a decreased level of substance in vacuole; is a decreased cellular aspartate level
